# otolith development

Organism: Canis lupus familiaris
Source: Gene Ontology annotations
Aspect: biological process
Evidence codes: IEA electronic annotation

The process whose specific outcome is the progression of the otolith over time, from its formation to the mature structure.

Genes annotated directly (1):
- OTOP1 (otopetrin 1): involved in, IEA

Further genes annotated to more specific terms (3):
LRIG3, TTC39C, LRIG1

Identifier: GO:0048840
Parent terms: is a animal gross anatomical part developmental process; part of inner ear development
Child terms with annotated genes: otolith morphogenesis (4); otolith mineralization (1)
